Factor: CNOT3 (CCR4-NOT transcription complex subunit 3) (part 4 of 8)
Species: Homo sapiens
Database: GTRD 20.06
Method: at least one ChIP-seq meta-cluster of the factor in the promoter, -1000 to +100 bp from the transcription start site

Bound genes, continued:
ENSG00000257599, ENSG00000257622, ENSG00000257657, ENSG00000257674, ENSG00000257718, ENSG00000257767, ENSG00000257800, ENSG00000257818, ENSG00000257830, ENSG00000257839, ENSG00000257878, ENSG00000257883, ENSG00000257921, ENSG00000257935, ENSG00000257954, ENSG00000258016, ENSG00000258017, ENSG00000258048, ENSG00000258072, ENSG00000258080, ENSG00000258101, ENSG00000258128, ENSG00000258130, ENSG00000258186, ENSG00000258197,
ENSG00000258253, ENSG00000258256, ENSG00000258273, ENSG00000258285, ENSG00000258290, ENSG00000258300, ENSG00000258311, ENSG00000258325, ENSG00000258376, ENSG00000258384, ENSG00000258399, ENSG00000258411, ENSG00000258415, ENSG00000258425, ENSG00000258445, ENSG00000258457, ENSG00000258463, ENSG00000258465, ENSG00000258469, ENSG00000258507, ENSG00000258539, ENSG00000258568, ENSG00000258569, ENSG00000258582, ENSG00000258595,
ENSG00000258633, ENSG00000258653, ENSG00000258655, ENSG00000258656, ENSG00000258658, ENSG00000258674, ENSG00000258677, ENSG00000258691, ENSG00000258704, ENSG00000258728, ENSG00000258741, ENSG00000258748, ENSG00000258754, ENSG00000258759, ENSG00000258777, ENSG00000258785, ENSG00000258790, ENSG00000258793, ENSG00000258881, ENSG00000258887, ENSG00000258924, ENSG00000258957, ENSG00000258959, ENSG00000258967, ENSG00000258982,
ENSG00000258990, ENSG00000258999, ENSG00000259003, ENSG00000259010, ENSG00000259020, ENSG00000259021, ENSG00000259031, ENSG00000259053, ENSG00000259054, ENSG00000259059, ENSG00000259060, ENSG00000259066, ENSG00000259080, ENSG00000259115, ENSG00000259132, ENSG00000259144, ENSG00000259164, ENSG00000259171, ENSG00000259205, ENSG00000259215, ENSG00000259217, ENSG00000259239, ENSG00000259246, ENSG00000259251, ENSG00000259275,
ENSG00000259280, ENSG00000259285, ENSG00000259308, ENSG00000259315, ENSG00000259316, ENSG00000259319, ENSG00000259338, ENSG00000259341, ENSG00000259346, ENSG00000259347, ENSG00000259349, ENSG00000259353, ENSG00000259354, ENSG00000259363, ENSG00000259374, ENSG00000259404, ENSG00000259413, ENSG00000259424, ENSG00000259433, ENSG00000259461, ENSG00000259467, ENSG00000259474, ENSG00000259475, ENSG00000259493, ENSG00000259498,
ENSG00000259515, ENSG00000259531, ENSG00000259557, ENSG00000259570, ENSG00000259577, ENSG00000259581, ENSG00000259585, ENSG00000259592, ENSG00000259595, ENSG00000259603, ENSG00000259609, ENSG00000259630, ENSG00000259657, ENSG00000259685, ENSG00000259687, ENSG00000259707, ENSG00000259717, ENSG00000259720, ENSG00000259725, ENSG00000259738, ENSG00000259753, ENSG00000259755, ENSG00000259784, ENSG00000259788, ENSG00000259827,
ENSG00000259843, ENSG00000259863, ENSG00000259867, ENSG00000259910, ENSG00000259917, ENSG00000259923, ENSG00000259929, ENSG00000259943, ENSG00000259970, ENSG00000259983, ENSG00000259984, ENSG00000259987, ENSG00000259990, ENSG00000259996, ENSG00000260000, ENSG00000260005, ENSG00000260007, ENSG00000260018, ENSG00000260036, ENSG00000260057, ENSG00000260081, ENSG00000260082, ENSG00000260093, ENSG00000260101, ENSG00000260148,
ENSG00000260156, ENSG00000260165, ENSG00000260170, ENSG00000260174, ENSG00000260188, ENSG00000260213, ENSG00000260219, ENSG00000260233, ENSG00000260249, ENSG00000260281, ENSG00000260282, ENSG00000260285, ENSG00000260302, ENSG00000260308, ENSG00000260340, ENSG00000260342, ENSG00000260347, ENSG00000260352, ENSG00000260382, ENSG00000260403, ENSG00000260404, ENSG00000260411, ENSG00000260430, ENSG00000260443, ENSG00000260475,
ENSG00000260493, ENSG00000260498, ENSG00000260519, ENSG00000260521, ENSG00000260526, ENSG00000260537, ENSG00000260549, ENSG00000260565, ENSG00000260572, ENSG00000260584, ENSG00000260641, ENSG00000260657, ENSG00000260658, ENSG00000260668, ENSG00000260669, ENSG00000260714, ENSG00000260729, ENSG00000260735, ENSG00000260742, ENSG00000260774, ENSG00000260778, ENSG00000260803, ENSG00000260806, ENSG00000260812, ENSG00000260870,
ENSG00000260874, ENSG00000260877, ENSG00000260882, ENSG00000260889, ENSG00000260892, ENSG00000260900, ENSG00000260908, ENSG00000260910, ENSG00000260927, ENSG00000260932, ENSG00000260991, ENSG00000260992, ENSG00000261002, ENSG00000261017, ENSG00000261029, ENSG00000261067, ENSG00000261071, ENSG00000261130, ENSG00000261147, ENSG00000261197, ENSG00000261202, ENSG00000261215, ENSG00000261220, ENSG00000261239, ENSG00000261242,
ENSG00000261259, ENSG00000261263, ENSG00000261265, ENSG00000261333, ENSG00000261349, ENSG00000261395, ENSG00000261416, ENSG00000261420, ENSG00000261423, ENSG00000261427, ENSG00000261431, ENSG00000261437, ENSG00000261439, ENSG00000261459, ENSG00000261461, ENSG00000261485, ENSG00000261487, ENSG00000261514, ENSG00000261553, ENSG00000261559, ENSG00000261575, ENSG00000261595, ENSG00000261608, ENSG00000261614, ENSG00000261647,
ENSG00000261680, ENSG00000261717, ENSG00000261719, ENSG00000261727, ENSG00000261804, ENSG00000261884, ENSG00000261886, ENSG00000262099, ENSG00000262302, ENSG00000262304, ENSG00000262402, ENSG00000262434, ENSG00000262481, ENSG00000262583, ENSG00000262587, ENSG00000262633, ENSG00000262660, ENSG00000262670, ENSG00000262703, ENSG00000262728, ENSG00000262879, ENSG00000262903, ENSG00000262920, ENSG00000262950, ENSG00000263020,
ENSG00000263063, ENSG00000263096, ENSG00000263125, ENSG00000263126, ENSG00000263146, ENSG00000263212, ENSG00000263219, ENSG00000263293, ENSG00000263307, ENSG00000263312, ENSG00000263345, ENSG00000263366, ENSG00000263551, ENSG00000263620, ENSG00000263627, ENSG00000263709, ENSG00000263729, ENSG00000263788, ENSG00000263809, ENSG00000263884, ENSG00000263917, ENSG00000263958, ENSG00000263963, ENSG00000264070, ENSG00000264116,
ENSG00000264145, ENSG00000264148, ENSG00000264187, ENSG00000264245, ENSG00000264300, ENSG00000264431, ENSG00000264435, ENSG00000264443, ENSG00000264527, ENSG00000264538, ENSG00000264545, ENSG00000264575, ENSG00000264589, ENSG00000264644, ENSG00000264668, ENSG00000264714, ENSG00000264772, ENSG00000264834, ENSG00000264845, ENSG00000264860, ENSG00000264920, ENSG00000264943, ENSG00000264970, ENSG00000265008, ENSG00000265015,
ENSG00000265028, ENSG00000265099, ENSG00000265136, ENSG00000265179, ENSG00000265257, ENSG00000265342, ENSG00000265451, ENSG00000265460, ENSG00000265545, ENSG00000265574, ENSG00000265690, ENSG00000265799, ENSG00000265818, ENSG00000265853, ENSG00000265888, ENSG00000265897, ENSG00000265934, ENSG00000265982, ENSG00000266013, ENSG00000266036, ENSG00000266050, ENSG00000266120, ENSG00000266149, ENSG00000266202, ENSG00000266302,
ENSG00000266364, ENSG00000266441, ENSG00000266445, ENSG00000266448, ENSG00000266473, ENSG00000266575, ENSG00000266648, ENSG00000266673, ENSG00000266707, ENSG00000266718, ENSG00000266824, ENSG00000266865, ENSG00000266885, ENSG00000266899, ENSG00000266904, ENSG00000266920, ENSG00000266929, ENSG00000266933, ENSG00000266950, ENSG00000266969, ENSG00000266978, ENSG00000266981, ENSG00000266994, ENSG00000267001, ENSG00000267022,
ENSG00000267036, ENSG00000267046, ENSG00000267048, ENSG00000267059, ENSG00000267110, ENSG00000267121, ENSG00000267125, ENSG00000267140, ENSG00000267142, ENSG00000267144, ENSG00000267147, ENSG00000267153, ENSG00000267157, ENSG00000267173, ENSG00000267174, ENSG00000267220, ENSG00000267227, ENSG00000267228, ENSG00000267239, ENSG00000267245, ENSG00000267261, ENSG00000267278, ENSG00000267280, ENSG00000267282, ENSG00000267287,
ENSG00000267303, ENSG00000267312, ENSG00000267314, ENSG00000267321, ENSG00000267322, ENSG00000267334, ENSG00000267336, ENSG00000267340, ENSG00000267348, ENSG00000267352, ENSG00000267375, ENSG00000267384, ENSG00000267395, ENSG00000267404, ENSG00000267409, ENSG00000267416, ENSG00000267418, ENSG00000267426, ENSG00000267432, ENSG00000267436, ENSG00000267472, ENSG00000267475, ENSG00000267477, ENSG00000267497, ENSG00000267506,
ENSG00000267530, ENSG00000267533, ENSG00000267552, ENSG00000267558, ENSG00000267559, ENSG00000267570, ENSG00000267592, ENSG00000267594, ENSG00000267609, ENSG00000267640, ENSG00000267642, ENSG00000267648, ENSG00000267654, ENSG00000267662, ENSG00000267676, ENSG00000267681, ENSG00000267699, ENSG00000267725, ENSG00000267737, ENSG00000267740, ENSG00000267742, ENSG00000267750, ENSG00000267751, ENSG00000267767, ENSG00000267778,
ENSG00000267779, ENSG00000267799, ENSG00000267827, ENSG00000267852, ENSG00000267858, ENSG00000267905, ENSG00000267952, ENSG00000267986, ENSG00000268034, ENSG00000268061, ENSG00000268083, ENSG00000268140, ENSG00000268148, ENSG00000268173, ENSG00000268186, ENSG00000268187, ENSG00000268230, ENSG00000268266, ENSG00000268279, ENSG00000268361, ENSG00000268364, ENSG00000268400, ENSG00000268434, ENSG00000268486, ENSG00000268510,
ENSG00000268518, ENSG00000268575, ENSG00000268595, ENSG00000268614, ENSG00000268643, ENSG00000268660, ENSG00000268723, ENSG00000268729, ENSG00000268750, ENSG00000268751, ENSG00000268784, ENSG00000268790, ENSG00000268797, ENSG00000268823, ENSG00000268858, ENSG00000268869, ENSG00000268889, ENSG00000268903, ENSG00000268938, ENSG00000268942, ENSG00000268992, ENSG00000269019, ENSG00000269026, ENSG00000269037, ENSG00000269038,
ENSG00000269054, ENSG00000269095, ENSG00000269118, ENSG00000269139, ENSG00000269151, ENSG00000269172, ENSG00000269179, ENSG00000269242, ENSG00000269303, ENSG00000269304, ENSG00000269388, ENSG00000269403, ENSG00000269458, ENSG00000269469, ENSG00000269471, ENSG00000269495, ENSG00000269514, ENSG00000269516, ENSG00000269533, ENSG00000269547, ENSG00000269590, ENSG00000269622, ENSG00000269646, ENSG00000269737, ENSG00000269749,
ENSG00000269755, ENSG00000269800, ENSG00000269848, ENSG00000269859, ENSG00000269921, ENSG00000269954, ENSG00000269961, ENSG00000270024, ENSG00000270067, ENSG00000270149, ENSG00000270177, ENSG00000270228, ENSG00000270257, ENSG00000270299, ENSG00000270332, ENSG00000270344, ENSG00000270369, ENSG00000270405, ENSG00000270411, ENSG00000270412, ENSG00000270419, ENSG00000270427, ENSG00000270434, ENSG00000270504, ENSG00000270532,
ENSG00000270533, ENSG00000270570, ENSG00000270591, ENSG00000270593, ENSG00000270598, ENSG00000270604, ENSG00000270607, ENSG00000270610, ENSG00000270614, ENSG00000270623, ENSG00000270666, ENSG00000270673, ENSG00000270680, ENSG00000270705, ENSG00000270726, ENSG00000270745, ENSG00000270754, ENSG00000270761, ENSG00000270775, ENSG00000270780, ENSG00000270788, ENSG00000270799, ENSG00000270814, ENSG00000270839, ENSG00000270865,
ENSG00000270872, ENSG00000270876, ENSG00000270889, ENSG00000270929, ENSG00000270957, ENSG00000270980, ENSG00000270982, ENSG00000270987, ENSG00000270993, ENSG00000271022, ENSG00000271040, ENSG00000271071, ENSG00000271099, ENSG00000271119, ENSG00000271149, ENSG00000271163, ENSG00000271173, ENSG00000271180, ENSG00000271192, ENSG00000271200, ENSG00000271309, ENSG00000271335, ENSG00000271340, ENSG00000271361, ENSG00000271365,
ENSG00000271370, ENSG00000271380, ENSG00000271397, ENSG00000271443, ENSG00000271462, ENSG00000271466, ENSG00000271474, ENSG00000271490, ENSG00000271499, ENSG00000271538, ENSG00000271547, ENSG00000271576, ENSG00000271581, ENSG00000271698, ENSG00000271707, ENSG00000271711, ENSG00000271714, ENSG00000271727, ENSG00000271741, ENSG00000271784, ENSG00000271810, ENSG00000271849, ENSG00000271853, ENSG00000271855, ENSG00000271857,
ENSG00000271888, ENSG00000271938, ENSG00000271949, ENSG00000271959, ENSG00000271991, ENSG00000272057, ENSG00000272068, ENSG00000272078, ENSG00000272081, ENSG00000272086, ENSG00000272104, ENSG00000272135, ENSG00000272139, ENSG00000272145, ENSG00000272146, ENSG00000272154, ENSG00000272162, ENSG00000272172, ENSG00000272192, ENSG00000272205, ENSG00000272259, ENSG00000272269, ENSG00000272273, ENSG00000272277, ENSG00000272297,
ENSG00000272384, ENSG00000272410, ENSG00000272438, ENSG00000272455, ENSG00000272459, ENSG00000272502, ENSG00000272523, ENSG00000272524, ENSG00000272525, ENSG00000272556, ENSG00000272562, ENSG00000272617, ENSG00000272619, ENSG00000272645, ENSG00000272647, ENSG00000272657, ENSG00000272662, ENSG00000272663, ENSG00000272677, ENSG00000272692, ENSG00000272710, ENSG00000272721, ENSG00000272734, ENSG00000272741, ENSG00000272752,
ENSG00000272762, ENSG00000272772, ENSG00000272801, ENSG00000272822, ENSG00000272853, ENSG00000272869, ENSG00000272888, ENSG00000272894, ENSG00000272896, ENSG00000272897, ENSG00000272916, ENSG00000272931, ENSG00000272933, ENSG00000272967, ENSG00000272969, ENSG00000272980, ENSG00000272994, ENSG00000273004, ENSG00000273025, ENSG00000273046, ENSG00000273047, ENSG00000273049, ENSG00000273066, ENSG00000273084, ENSG00000273106,
ENSG00000273129, ENSG00000273137, ENSG00000273142, ENSG00000273154, ENSG00000273155, ENSG00000273167, ENSG00000273179, ENSG00000273184, ENSG00000273189, ENSG00000273217, ENSG00000273249, ENSG00000273259, ENSG00000273269, ENSG00000273270, ENSG00000273291, ENSG00000273340, ENSG00000273341, ENSG00000273345, ENSG00000273432, ENSG00000273433, ENSG00000273472, ENSG00000273485, ENSG00000273571, ENSG00000273596, ENSG00000273628,
ENSG00000273654, ENSG00000273674, ENSG00000273677, ENSG00000273720, ENSG00000273734, ENSG00000273800, ENSG00000273812, ENSG00000273908, ENSG00000273961, ENSG00000273998, ENSG00000274086, ENSG00000274167, ENSG00000274245, ENSG00000274259, ENSG00000274269, ENSG00000274310, ENSG00000274322, ENSG00000274396, ENSG00000274430, ENSG00000274468, ENSG00000274481, ENSG00000274547, ENSG00000274605, ENSG00000274647, ENSG00000274693,
ENSG00000274760, ENSG00000274798, ENSG00000274832, ENSG00000274864, ENSG00000274874, ENSG00000274884, ENSG00000274915, ENSG00000274922, ENSG00000274934, ENSG00000275038, ENSG00000275069, ENSG00000275110, ENSG00000275121, ENSG00000275130, ENSG00000275157, ENSG00000275198, ENSG00000275217, ENSG00000275294, ENSG00000275372, ENSG00000275395, ENSG00000275437, ENSG00000275468, ENSG00000275527, ENSG00000275540, ENSG00000275559,
ENSG00000275613, ENSG00000275630, ENSG00000275645, ENSG00000275646, ENSG00000275674, ENSG00000275733, ENSG00000275756, ENSG00000275833, ENSG00000275929, ENSG00000275942, ENSG00000275944, ENSG00000275945, ENSG00000276048, ENSG00000276087, ENSG00000276089, ENSG00000276116, ENSG00000276141, ENSG00000276210, ENSG00000276229, ENSG00000276302, ENSG00000276386, ENSG00000276412, ENSG00000276431, ENSG00000276494, ENSG00000276496,
ENSG00000276528, ENSG00000276530, ENSG00000276538, ENSG00000276609, ENSG00000276670, ENSG00000276675, ENSG00000276722, ENSG00000276771, ENSG00000276784, ENSG00000276805, ENSG00000276859, ENSG00000276868, ENSG00000276958, ENSG00000276991, ENSG00000277013, ENSG00000277108, ENSG00000277112, ENSG00000277119, ENSG00000277142, ENSG00000277227, ENSG00000277269, ENSG00000277288, ENSG00000277357, ENSG00000277427, ENSG00000277460,
ENSG00000277502, ENSG00000277511, ENSG00000277524, ENSG00000277553, ENSG00000277572, ENSG00000277598, ENSG00000277599, ENSG00000277602, ENSG00000277611, ENSG00000277694, ENSG00000277764, ENSG00000277766, ENSG00000277782, ENSG00000277809, ENSG00000277830, ENSG00000277867, ENSG00000277878, ENSG00000277941, ENSG00000277967, ENSG00000277971, ENSG00000277994, ENSG00000278013, ENSG00000278020, ENSG00000278045, ENSG00000278050,
ENSG00000278077, ENSG00000278144, ENSG00000278181, ENSG00000278200, ENSG00000278330, ENSG00000278333, ENSG00000278334, ENSG00000278380, ENSG00000278404, ENSG00000278451, ENSG00000278499, ENSG00000278531, ENSG00000278621, ENSG00000278655, ENSG00000278791, ENSG00000278822, ENSG00000278887, ENSG00000278901, ENSG00000278918, ENSG00000278922, ENSG00000278934, ENSG00000278949, ENSG00000278952, ENSG00000278957, ENSG00000278962,
ENSG00000278966, ENSG00000278969, ENSG00000278973, ENSG00000278982, ENSG00000278983, ENSG00000278991, ENSG00000278999, ENSG00000279009, ENSG00000279014, ENSG00000279035, ENSG00000279036, ENSG00000279044, ENSG00000279048, ENSG00000279063, ENSG00000279065, ENSG00000279066, ENSG00000279069, ENSG00000279075, ENSG00000279114, ENSG00000279119, ENSG00000279128, ENSG00000279136, ENSG00000279140, ENSG00000279152, ENSG00000279161,
ENSG00000279172, ENSG00000279174, ENSG00000279198, ENSG00000279212, ENSG00000279222, ENSG00000279227, ENSG00000279233, ENSG00000279257, ENSG00000279259, ENSG00000279262, ENSG00000279283, ENSG00000279296, ENSG00000279306, ENSG00000279322, ENSG00000279326, ENSG00000279329, ENSG00000279340, ENSG00000279363, ENSG00000279369, ENSG00000279381, ENSG00000279382, ENSG00000279393, ENSG00000279407, ENSG00000279422, ENSG00000279444,
ENSG00000279446, ENSG00000279459, ENSG00000279462, ENSG00000279487, ENSG00000279491, ENSG00000279495, ENSG00000279504, ENSG00000279509, ENSG00000279539, ENSG00000279568, ENSG00000279569, ENSG00000279572, ENSG00000279579, ENSG00000279584, ENSG00000279599, ENSG00000279601, ENSG00000279605, ENSG00000279609, ENSG00000279610, ENSG00000279611, ENSG00000279613, ENSG00000279617, ENSG00000279619, ENSG00000279631, ENSG00000279637,
ENSG00000279641, ENSG00000279673, ENSG00000279686, ENSG00000279689, ENSG00000279691, ENSG00000279692, ENSG00000279700, ENSG00000279708, ENSG00000279711, ENSG00000279716, ENSG00000279720, ENSG00000279725, ENSG00000279730, ENSG00000279742, ENSG00000279744, ENSG00000279748, ENSG00000279753, ENSG00000279764, ENSG00000279781, ENSG00000279785, ENSG00000279791, ENSG00000279799, ENSG00000279806, ENSG00000279812, ENSG00000279813,
ENSG00000279827, ENSG00000279840, ENSG00000279841, ENSG00000279865, ENSG00000279877, ENSG00000279879, ENSG00000279886, ENSG00000279901, ENSG00000279905, ENSG00000279908, ENSG00000279930, ENSG00000279956, ENSG00000279981, ENSG00000279986, ENSG00000280020, ENSG00000280033, ENSG00000280035, ENSG00000280040, ENSG00000280062, ENSG00000280087, ENSG00000280116, ENSG00000280121, ENSG00000280122, ENSG00000280129, ENSG00000280132,
ENSG00000280143, ENSG00000280152, ENSG00000280161, ENSG00000280162, ENSG00000280163, ENSG00000280168, ENSG00000280186, ENSG00000280187, ENSG00000280194, ENSG00000280211, ENSG00000280225, ENSG00000280233, ENSG00000280239, ENSG00000280240, ENSG00000280242, ENSG00000280248, ENSG00000280254, ENSG00000280260, ENSG00000280262, ENSG00000280277, ENSG00000280295, ENSG00000280302, ENSG00000280303, ENSG00000280311, ENSG00000280323,
ENSG00000280331, ENSG00000280332, ENSG00000280333, ENSG00000280340, ENSG00000280355, ENSG00000280363, ENSG00000280367, ENSG00000280394, ENSG00000280414, ENSG00000280417, ENSG00000280419, ENSG00000280426, ENSG00000280431, ENSG00000280440, ENSG00000280444, ENSG00000280530, ENSG00000280571, ENSG00000280603, ENSG00000280607, ENSG00000280675, ENSG00000280683, ENSG00000280717, ENSG00000280734, ENSG00000280852, ENSG00000280890,
ENSG00000280893, ENSG00000280916, ENSG00000280987, ENSG00000281010, ENSG00000281273, ENSG00000281311, ENSG00000281348, ENSG00000281501, ENSG00000281548, ENSG00000281620, ENSG00000281641, ENSG00000281769, ENSG00000281880, ENSG00000281937, ENSG00000282033, ENSG00000282199, ENSG00000282278, ENSG00000282413, ENSG00000282502, ENSG00000282527, ENSG00000282682, ENSG00000282728, ENSG00000282827, ENSG00000282836, ENSG00000282840,
ENSG00000282870, ENSG00000282907, ENSG00000282933, ENSG00000282940, ENSG00000282968, ENSG00000282988, ENSG00000282995, ENSG00000282996, ENSG00000283010, ENSG00000283023, ENSG00000283065, ENSG00000283117, ENSG00000283123, ENSG00000283138, ENSG00000283143, ENSG00000283151, ENSG00000283189, ENSG00000283196, ENSG00000283208, ENSG00000283224, ENSG00000283229, ENSG00000283233, ENSG00000283251, ENSG00000283277, ENSG00000283321,
ENSG00000283332, ENSG00000283352, ENSG00000283396, ENSG00000283403, ENSG00000283411, ENSG00000283430, ENSG00000283515, ENSG00000283528, ENSG00000283529, ENSG00000283549, ENSG00000283563, ENSG00000283577, ENSG00000283580, ENSG00000283590, ENSG00000283602, ENSG00000283619, ENSG00000283635, ENSG00000283663, ENSG00000283686, ENTPD1-AS1, ENTPD2, ENTPD3, ENTPD3-AS1, ENTPD4, ENTPD5,
ENTPD6, ENTPD7, ENTPD8, ENTR1, ENTREP2, ENTREP3, ENY2, EOGT, EOLA1, EOLA1-DT, EOLA2, EOLA2-DT, EOMES, EP300, EP300-AS1, EP400, EP400P1, EPAS1, EPB41, EPB41L1, EPB41L2, EPB41L3, EPB41L4A, EPB41L4A-DT, EPB41L4B,
EPB41L5, EPC1, EPC1-AS1, EPC2, EPCAM, EPCIP-AS1, EPDR1, EPG5, EPHA1, EPHA10, EPHA2, EPHA3, EPHA4, EPHA5, EPHA5-AS1, EPHA6, EPHA7, EPHB1, EPHB2, EPHB3, EPHB4, EPHB6, EPHX1, EPHX2, EPHX3,
EPHX4, EPIST, EPM2A, EPM2A-DT, EPM2AIP1, EPN1, EPN2, EPN3, EPO, EPOR, EPPK1, EPRS1, EPS15, EPS15L1, EPS8, EPS8L1, EPS8L2, EPS8L3, EPSTI1, ERAL1, ERAP1, ERAS, ERBB2, ERBB3, ERBB4,
ERBIN, ERC1, ERC2, ERCC1, ERCC2, ERCC3, ERCC4, ERCC5, ERCC6, ERCC6L, ERCC6L2, ERCC6L2-AS1, ERCC8, EREG, ERF, ERFE, ERG, ERG28, ERGIC1, ERGIC3, ERI1, ERI2, ERI3, ERICH1, ERICH3,
ERICH4, ERICH5, ERICH6, ERICH6-AS1, ERICH6B, ERLEC1, ERLIN1, ERLIN2, ERLN, ERMAP, ERMARD, ERMP1, ERN1, ERN2, ERO1A, ERO1B, ERP29, ERP44, ERRFI1, ERVK3-1, ERVMER34-1, ESAM, ESAM-AS1, ESCO1, ESCO2,
ESD, ESF1, ESPL1, ESPN, ESPNL, ESR1, ESR2, ESRP1, ESRP2, ESRRA, ESRRB, ESRRG, ESS2, ESYT1, ESYT2, ESYT3, ETAA1, ETF1, ETFA, ETFB, ETFBKMT, ETFDH, ETFRF1, ETHE1, ETNK1,
ETNK1-DT, ETNK2, ETNPPL, ETS1, ETS2, ETV1, ETV2, ETV3, ETV4, ETV5, ETV6, ETV7, EVA1A, EVA1B, EVA1C, EVC, EVC2, EVI5, EVI5L, EVL, EVPL, EVPLL, EVX1, EVX1-AS, EWSAT1,
EWSR1, EXD1, EXD2, EXD3, EXO1, EXO5, EXOC1, EXOC1L, EXOC2, EXOC3, EXOC3L2, EXOC3L4, EXOC5, EXOC5P1, EXOC6, EXOC6B, EXOC7, EXOC8, EXOG, EXOSC1, EXOSC10, EXOSC2, EXOSC3, EXOSC4, EXOSC5,
EXOSC6, EXOSC7, EXOSC8, EXOSC9, EXT1, EXT2, EXTL1, EXTL2, EXTL3, EXTL3-AS1, EYA1, EYA2, EYA3, EYA4, EZH1, EZH2, EZR, F10-AS1, F11R, F12, F2, F2R, F2RL1, F2RL3, F3,
F7, F8, FA2H, FAABTP, FAAH, FAAP100, FAAP20, FAAP24, FABP3, FABP5, FABP5P3, FADD, FADS1, FADS2, FADS3, FADS6, FAF1, FAF2, FAH, FAHD1, FAHD2A, FAHD2B, FAIM, FAIM2, FALEC,
FAM107A, FAM107B, FAM110A, FAM110B, FAM110C, FAM111A, FAM111A-DT, FAM111B, FAM114A1, FAM114A2, FAM117A, FAM117B, FAM120A, FAM120AOS, FAM120B, FAM120C, FAM124A, FAM131A, FAM131B, FAM131B-AS2, FAM131C, FAM133A, FAM133B, FAM133EP, FAM135A,
FAM135A-AS1, FAM135B, FAM13B, FAM13C, FAM149A, FAM149B1, FAM149B1P1, FAM151B, FAM151B-DT, FAM157D, FAM161A, FAM161B, FAM162A, FAM163B, FAM167A, FAM167A-AS1, FAM168A, FAM168B, FAM169A, FAM169BP, FAM171A1, FAM171A2, FAM171B, FAM174A, FAM174A-DT,
FAM174B, FAM174C, FAM178B, FAM181A, FAM181A-AS1, FAM181B, FAM184A, FAM184B, FAM185A, FAM186B, FAM187A, FAM193A, FAM193B, FAM199X, FAM204A, FAM20A, FAM20B, FAM20C, FAM216A, FAM217A, FAM217B, FAM218A, FAM219A, FAM219B, FAM21EP,
FAM220A, FAM221A, FAM221B, FAM222A, FAM222A-AS1, FAM222B, FAM227A, FAM227B, FAM228A, FAM228B, FAM229A, FAM229B, FAM230C, FAM234A, FAM234B, FAM237A, FAM237B, FAM239C, FAM240B, FAM240C, FAM241A, FAM241B, FAM242A, FAM24B, FAM30A,
FAM3A, FAM3B, FAM3C, FAM41C, FAM43A, FAM47E, FAM47E-STBD1, FAM50A, FAM50B, FAM53A, FAM53B, FAM53B-AS1, FAM66B, FAM76A, FAM76AP1, FAM76B, FAM78A, FAM78B, FAM81A, FAM86B1, FAM86B2, FAM86B3P, FAM86C1P, FAM86C2P, FAM86DP,
FAM86EP, FAM86FP, FAM86GP, FAM86HP, FAM86JP, FAM86KP, FAM86MP, FAM89A, FAM89B, FAM8A1, FAM90A1, FAM91A1, FAM9B, FAM9C, FAN1, FANCA, FANCB, FANCD2, FANCD2OS, FANCE, FANCG, FANCI, FANCL, FANCM, FANK1,
FAR1, FAR2, FAR2P2, FAR2P3, FARP1, FARP2, FARS2, FARSA, FARSB, FAS, FASN, FASTK, FASTKD2, FASTKD3, FASTKD4, FASTKD5, FAT1, FAT3, FAT4, FAU, FAUP3, FAUP4, FAXC, FBF1, FBH1,
FBL, FBLIM1, FBLN1, FBLN2, FBLN5, FBLN7, FBN1, FBN1-DT, FBN2, FBN3, FBP1, FBRS, FBRSL1, FBXL12, FBXL13, FBXL14, FBXL15, FBXL16, FBXL17, FBXL18, FBXL19, FBXL19-AS1, FBXL2, FBXL20, FBXL3,
FBXL4, FBXL5, FBXL6, FBXL7, FBXL8, FBXL9P, FBXO10, FBXO11, FBXO15, FBXO17, FBXO2, FBXO21, FBXO22, FBXO24, FBXO25, FBXO27, FBXO28, FBXO3, FBXO30, FBXO31, FBXO32, FBXO33, FBXO34, FBXO34-AS1, FBXO36,
FBXO38, FBXO39, FBXO4, FBXO41, FBXO42, FBXO43, FBXO44, FBXO45, FBXO46, FBXO48, FBXO5, FBXO6, FBXO7, FBXO8, FBXO9, FBXW11, FBXW2, FBXW4, FBXW4P1, FBXW5, FBXW7, FBXW8, FCGRT, FCHO1, FCHO2,
FCHSD1, FCHSD2, FCMR, FCRLB, FCSK, FDFT1, FDPS, FDX2, FDXR, FECH, FEM1AP2, FEM1AP3, FEM1B, FEM1C, FEN1, FENDRR, FER, FER1L4, FER1L5, FERD3L, FERMT1, FERMT2, FERMT3, FES, FEV,
FEZF1, FEZF1-AS1, FEZF2, FFAR4, FGD1, FGD2, FGD3, FGD4, FGD5, FGD5-AS1, FGD5P1, FGD6, FGF10, FGF11, FGF12, FGF12-AS2, FGF13, FGF13-AS1, FGF14, FGF14-AS2, FGF14-IT1, FGF17, FGF18, FGF19, FGF2,
FGF20, FGF22, FGF3, FGF4, FGF5, FGF8, FGF9, FGFR1, FGFR1OP2, FGFR2, FGFR3, FGFR4, FGFRL1, FGGY, FGR, FH, FHAD1, FHDC1, FHIP1A, FHIP1A-DT, FHIP1B, FHIP2A, FHIP2B, FHIT, FHL1,
FHL1P1, FHL2, FHL3, FHOD1, FHOD3, FIBCD1, FIBP, FICD, FIG4, FIGLA, FIGN, FIGNL1, FIGNL2-DT, FILIP1L, FIP1L1, FIRRM, FIS1, FITM1, FITM2, FIZ1, FJX1, FKBP10, FKBP11, FKBP15, FKBP1A,
FKBP1B, FKBP1C, FKBP2, FKBP3, FKBP4, FKBP4P6, FKBP5, FKBP6, FKBP7, FKBP8, FKBP9, FKBP9P1, FKBPL, FKRP, FKTN, FKTN-AS1, FLCN, FLG-AS1, FLI1, FLII, FLJ13224, FLJ16779, FLJ30679, FLJ33534, FLJ38576,
FLNA, FLNB, FLNC, FLNC-AS1, FLOT1, FLOT2, FLRT2, FLRT2-AS1, FLT1, FLT3, FLT3LG, FLT4, FLVCR1, FLVCR1-DT, FLVCR2, FLVCR2-AS1, FLYWCH1, FLYWCH1-AS1, FLYWCH1P1, FLYWCH2, FMC1, FMC1-LUC7L2, FMN1, FMN2, FMNL1,
FMNL1-AS1, FMNL2, FMNL3, FMO1, FMO5, FMR1, FMR1-AS1, FMR1NB, FN1, FN3K, FN3KRP, FNBP1, FNBP1L, FNBP4, FNDC1-AS1, FNDC1-IT1, FNDC10, FNDC11, FNDC3A, FNDC3B, FNDC4, FNDC5, FNIP1, FNIP2, FNTA,
FNTB, FO704657.1, FOCAD, FOCAD-AS1, FOLH1, FOLR3, FOS, FOSB, FOSL1, FOSL2, FOXA1, FOXA2, FOXA3, FOXC1, FOXC2, FOXD1, FOXD3, FOXD3-AS1, FOXE1, FOXF1, FOXF2, FOXF2-DT, FOXG1, FOXH1, FOXI1
